Organism: Candida parapsilosis CDC317
Source: Gene Ontology annotations
Aspect: molecular function
Evidence codes: IEA electronic annotation

Genes annotated directly (1):
- CPAR2_301830 (GNAT family N-acetyltransferase): enables, IEA

Further genes annotated to more specific terms (1):
- HAT1

GO term: histone H4 acetyltransferase activity
Catalysis of the reaction: acetyl-CoA + histone H4 = CoA + acetyl-histone H4.
Identifier: GO:0010485
Synonyms: H4 histone acetylase activity; H4 histone acetyltransferase activity
Parent terms: is a histone acetyltransferase activity
Child terms with annotated genes: histone H4K5 acetyltransferase activity (1); histone H4K8 acetyltransferase activity (1); histone H4K12 acetyltransferase activity (1)
